Elevated circulating mucin 16 concentration
Homo sapiens, Human Phenotype Ontology gene annotations

The concentration of mucin-16 (also known as CA-125) in the blood circulation is above the upper limit of normal.

Identifier: HP:0031030
Synonyms: Elevated carcinoma antigen 125 level; Elevated circulating CA-125 concentration; Elevated mucin-16 concentration; Elevated mucin-16 level; Elevated mucin-16 level in blood; Increased mucin-16 concentration
Parent terms: is a Abnormal circulating protein concentration

Genes with this phenotype in their diseases (1):
- FLI1 (Fli-1 proto-oncogene, ETS transcription factor): Peripheral primitive neuroectodermal tumor (ORPHA:370348, occasional)
